dominant optic atrophy plus syndrome
Xenopus laevis, Alliance of Genome Resources disease annotations

A syndrome characterized by visual loss and sensorineural hearing loss with onset in childhood and associated with other symptoms including; progressive external ophthalmoplegia, muscle cramps, hyperreflexia, and ataxia that has material basis in heterozygous mutation in the OPA1 gene on chromosome 3q29.

Identifier: DOID:0111340
Synonyms: AUTOSOMAL DOMINANT OPTIC ATROPHY PLUS SYNDROME; DOA+; OPA1-RELATED OPTIC ATROPHY WITH OR WITHOUT EXTRAOCULAR FEATURES; optic atrophy 1 and deafness; optic atrophy plus syndrome; optic atrophy with or without deafness, ophthalmoplegia, myopathy, ataxia, and neuropathy
Parent terms: is a autosomal dominant disease; is a sensorineural hearing loss; is a syndrome; is a Hereditary Optic Atrophies
Evidence codes: IEA electronic annotation

Associated genes (2):
- opa1.S (optic atrophy 1 (autosomal dominant) S homeolog): implicated via orthology, IEA based on OPA1 (Hsa)
- opa1.L (optic atrophy 1 (autosomal dominant) L homeolog): implicated via orthology, IEA based on OPA1 (Hsa)
